Disease: Neuroborreliosis
Species: Homo sapiens
Database: DisGeNET, all sources
UMLS: C0948264
Class: Disease or Syndrome

Score below 0.1, mostly text-mined (12):
- CXCL13 (C-X-C motif chemokine ligand 13)
- CXCL11 (C-X-C motif chemokine ligand 11)
- CD80 (CD80 molecule)
- CCR5 (C-C motif chemokine receptor 5)
- FOLR2 (folate receptor beta)
- CXCR3 (C-X-C motif chemokine receptor 3)
- CFH (complement factor H)
- HMGB1 (high mobility group box 1)
- IFNG (interferon gamma)
- CXCL10 (C-X-C motif chemokine ligand 10)
- CCL19 (C-C motif chemokine ligand 19)
- TLR2 (toll like receptor 2)
